Organism: Homo sapiens
Source: Enrichr library Enrichr Libraries Most Popular Genes
Set type: genes that appear most often in gene set libraries or data types
Resource: http://amp.pharm.mssm.edu/Enrichr

Genes (124):
AP1S2 FN1 FKBP1A TMEM164 CREB3L2 CTTN PAPOLA PTGR1 CBX5 GM2A DDAH1 TBL1XR1 NDRG1 PGK1 TTC3 PCDH7 HMOX1 MTDH SYNCRIP SLC2A3 TIMP2 NUP62 SOAT1 EIF5 IGF2BP3
ABCA1 AHNAK TFRC CYCS CALM1 CPM SEPTIN6 NR2F2 GSTO1 PDLIM5 NABP1 SLC39A6 TSPAN6 BBX RBM39 GSN ID2 VCAN PBX1 FADS1 ATP1B1 TGFBI CADM1 NEK6 HNRNPA3
RPL13 ASPH LIMCH1 RIOK3 MKRN1 ABHD12 IVD RNASE4 IDS NAP1L1 SSR1 PHLDA1 TPD52 SH3GLB1 CALD1 HIPK2 PTEN ANAPC5 STOM TPM1 DAB2 MARCKS FOSL2 MAP4K4 LMNA
SLC12A2 NRP1 CDKN1A CLU COTL1 CELF2 SCARB2 ZWINT FDFT1 ENAH HSPB8 CCND2 HDLBP REEP5 PAFAH1B1 LAMP2 LPP ANXA2 ITGA6 GAS5 CSNK1A1 CFLAR PIP4K2A OSTM1 PPP2R5C
NEDD9 ESD GRB10 S100A6 ISG20 ACAA2 DBI SLC38A10 NFIB CCND1 ARL6IP1 ENSA CXADR LDHB ZMYND8 CD44 PPP3CB SYNJ2 EIF4B CPD SERINC3 TMPO BCL11A RTN4

Gene list: TF-LOF Expression from GEO
